Disease: ankyrin-B-related cardiac arrhythmia
Species: Rattus norvegicus
Database: Alliance of Genome Resources disease annotations
Description: A heart disease characterized by a broad spectrum of cardiac arrhythmias including; bradycardia, sinus arrhythmia, delayed conduction/conduction block, idiopathic ventricular fibrillation, and catecholaminergic polymorphic ventricular tachycardia that has material basis in heterozygous mutation in the ANK2 gene on chromosome 4q25-q26.
Identifier: DOID:0111700
Synonyms: ANK2-RELATED DISORDER; ankyrin-B syndrome
Parent terms: is a autosomal dominant disease; is a Cardiac Arrhythmias
Evidence codes: IEA electronic annotation

Associated genes (1):
- Ank2 (ankyrin 2): implicated via orthology, IEA based on ANK2 (Hsa), Ank2 (Mmu)
